# SP in midlateral temporal cortex

Organism: Homo sapiens
Source: Harmonizome dataset Allen Brain Atlas Prenatal Human Brain Tissue Gene Expression Profiles
Set type: tissue
Association: gene-tissue associations by differential expression of gene across tissues
Measurement: gene expression by microarray

High expression (1641):
IDI2, SIGLEC11, MAT1A, CHSY1, KIAA0753, TIGD5, FLJ13744, PLEKHH2, ABRA, PROM2, API5, PRDM10-DT, ESX1, ATG14, SLC35G1, MAGEA5P, ZFP2, MS4A3, TMPRSS2, GPR35, NFIC, UPP2, REL, ANGPTL5, ZC3H14,
ZNF585A, EPHA7, SPIRE1, NPAS2, DNAJC27, NMT2, KDM6A, SGTB, TONSL, BOK, AP1AR, COX7A1, ACY3, CACNA1S, ANKS1B, VPS41, FMN2, TIGAR, CANT1, CHML, SRPK2, VRK2, KALRN, GRPR, FCHO2,
TYW1B, ZSWIM5, NUP50, PDS5B, ZDHHC17, EDEM3, XPR1, DEDD2, LINC00545, ARL17A, UVRAG, NLGN1, NLK, EIF4E3, SLC38A1, PIEZO2, AFTPH, ALX1, REV1, POU6F2, TRAPPC2, TRAPPC11, KIAA1217, KRTAP20-3, SRPK1,
MBTPS2, ADCK5, SGMS1, NOL11, STARD13, ARMH4, MPHOSPH10, SH2D4A, LMBRD2, MTRR, PKD1, KRT14, FDCSP, RGS8, SLC16A11, ATP1B1, NLRC5, TMEM87B, SYCP2L, DPF2, ARCN1, TXNIP, CPVL, CCDC157, PELI1,
GZMH, KMT2E, VTA1, TMPRSS13, CTAGE10P, BPNT2, BTBD1, FRK, BICD1, GNA13, THUMPD3, WDR17, MARK1, MIGA1, CLVS1, LYRM7, RAP2A, DST, ETV6, SH3BGR, AVPR1A, ZNF70, HIGD1C, USP6NL, FGF18,
LINC01140, PDZD2, ROCK2, GPATCH1, TRIB1, THAP1, RABGAP1, ZBTB2, SLC10A7, ZBED4, RRP1B, ANKRD23, ZC3HAV1L, RBPJ, USP9X, PDIK1L, PRKCE, MYO7B, ZNF281, CD244, KIAA0825, JADE1, VWA8, TNK1, SLFN12,
GABRG3, ARID4A, FBXW7, OSBPL6, DCAF8, RNMT, COMMD2, NPR3, KLHL32, ZNF107, RSBN1L, IQCF3, NEGR1, FARP2, PANX3, TBC1D23, MSTO1, LOC284600, LOC256374, NXPH4, FMNL2, FAM81A, GALC, SORCS1, DIMT1,
ZNF560, GALNT13, TRMT2A, CUZD1, COX20, SEPTIN7P9, PPIP5K1, INTS6L, STK4, INTS10, GRM5, KCTD15, GTF2H4, ZNF211, SERPINC1, XKR9, PCDHGB5, FAM53A, PROSER3, SPATA9, LRRC37B, PIP5K1A, TARBP1, BLOC1S6, TMLHE,
FNDC3B, USP42, UTP14C, ADPGK, GATA5, TASOR, BLID, FCMR, SESTD1, PPP2R5E, OR3A2, MLH3, CACNB2, PKD1P1, LRRC55, SLC20A1, MBD4, N4BP2L2, SHPRH, CDK5R1, BDP1, ZNF300P1, ZNF501, CHM, SMG1,
RLIM, BRD8, PTPRC, BCLAF1, GPD2, THUMPD1, OPN1MW, KCTD12, CCDC144A, LTB4R, ZNF527, ATF2, FBXL5, EFNA2, CCDC126, DPP10, NPTX1, DKFZP586I1420, TANC2, AP1G1, CALN1, MAPK8IP3, EIF4A2, TMEM167B, UVSSA,
PPP1R21, SOCS7, BCAP29, SLC8A3, NCEH1, RAB23, ALS2, CHRM4, NR6A1, BCL2, SH2B3, STYX, ACTRT1, SUPT7L, PRDM10, PRR23A, CIDEA, CSMD2, ZNF415, SHANK2, ZNF542P, SRFBP1, OCA2, PIK3R2, NLGN3,
MRGPRX4, ZNF546, FERRY3, KDM4C, SUDS3, AAK1, CUL3, ABCG4, EXOC8, CCBE1, WNT7B, MOSPD2, LINS1, MCU, ZNF543, GOLGA5, C1orf174, ELK4, PIGN, ZNF354A, ADGRG6, TNKS2, MIR155HG, LIMS3, LYG1,
LRCH1, TRAPPC8, PCDH11Y, RPS6KA5, RC3H1, ASB3, ACCS, TENT4B, BAIAP2, ADTRP, SMARCAD1, GOPC, NUDT4, MATR3, LGALSL, FBXW11, SLC26A8, BACE2, DPP8, DBT, ZNF175, DPY19L1P1, TCEAL1, TSLIG3B, U2SURP,
EPB41L4A, ART3, ZUP1, EXOC6, NFYA, OR1D4, LOXL4, ZNF200, RLF, IVNS1ABP, BDKRB1, PSG11, CLPX, SYT14, IGF1R, COXFA4L2, SLC4A2, GAS7, TSPOAP1, PTPA, TBCEL, UBTF, LYST, FANCL, L2HGDH,
COL19A1, IGSF5, SVOPL, NOL8, B3GALT2, AMY1B, LOC199882, AEBP2, ANKRA2, ORC3, FBXO28, PMS1, ARG1, CCDC171, AGAP9, ASCC3, USP37, RBPJP6, IL26, OR2Z1, DKK1, NUBPL, ODF1, SLC26A4-AS1, KL,
NXPH3, ZNF236, KBTBD6, TM9SF3, UBA5, AP1S3, STX16, CPA6, STK11IP, YIPF7, PTEN, GOSR2, SLC35A1, CBLL1, MTREX, RASAL2, NSMAF, ZNF518B, DOP1A, ING2, ZNF45, GNB5, ATP8A2, ZNF770, TRIL,
ANKRD12, SOX5, EZH1, TNFRSF10A, P2RY12, SPNS1, GRIN2B, ADAMTSL2, PRAM1, LOC646548, RPL4, KLHL40, ARL5B, CDC73, SYN2, ANKRD44, SLC4A10, LRRC37BP1, DNM3, IL11, MBIP, KCTD7, DOCK7, GLYR1, ASPH,
RPL36AL, LPL, FBXO3, ABHD18, KTN1-AS1, CSPP1, ATP6V1C1, CDC40, C9orf152, TFAM, PPP4R3B, LRP1B, PTPN7, PUM2, MYO1E, USPL1, STT3B, WDFY3, VPS50, NFAT5, TMEM161B, FAM135A, NUAK1, TNNI3K, CIMAP1A,
POLR3G, ZNF180, RTN4IP1, AP3M1, VXN, KATNBL1, LRIF1, SLC5A4, MFHAS1, ZNF567, ZNF746, DOCK8, SLC26A4, TBC1D8, IGFBP3, LOC387820, HAS3, H2AJ, ZSCAN31, LASP1, ARID4B, FBXO33, ADRA2A, RPS8, CD1B,
BCAR3, NUCKS1, PRRC1, SLAIN2, SLC38A2, PLA2G7, MARCHF5, BRIX1, FCGR1A, DBIL5P, OTUD4, HGFAC, ARHGAP28, GPR22, RNF6, IPO8, RB1CC1, CDX1, KLHL15, PRICKLE2, PCNX1, GRK3, CHD6, SIRT1, NKAPL,
ZNF230, HLTF, AXIN2, USP47, ICMT-DT, CLTRN, KLF3-AS1, KIDINS220, RGS7, TMEM240, ZNF302, BRD10, SPSB1, LRRTM4, XRCC5, SIK1, LOC441228, BNIPL, C1QB, CD300C, KBTBD11, CPLANE1, ORC5, DHRS9, ASB14,
RELCH, ZFR, TRGV5, LARP4, TADA2B, AOAH, UGCG, NBEA, RAB28, FAT4, C6orf120, DICER1, SCAI, IL22RA2, MEIOC, ABCB9, ADAT2, PEX3, SMIM8, DISP1, STKLD1, PHTF2, OSBPL10, SBDSP1, ZBTB38,
AMY2A, NAA35, MYO3B, CDK13, SUN1, PAXBP1, ZMYM2, ZNF782, ECE1, UGP2, CLIC2, CDC42BPA, ADNP, COPS2, RRN3P3, TRIQK, PCNX4, SETD2, ZFC3H1, ZNF638, ULK3, USP38, CDH10, MON2, SKIC3,
CD1D, MARCHF4, LOC284242, VPS26A, NAB1, SAMD8, GID8, PLK2, SLC25A32, KANSL1, TM2D3, ARHGAP20, ATPAF1, MAP4K3, ACBD3, CWC22, FUT9, FAP, TRIM71, FBXL17, ZBTB35, THUMPD2, OR1L4, ATP2B2, TSPAN16,
UBE2G1, CRACD, ACKR3, ORMDL1, ANKRD20A9P, PKP4, GOLPH3, MYL12A, PLEKHM1, USP25, ZNF177, ZNF148, COG5, PCSK5, PIAS2, OR10G3, KCMF1, TTC17, PLAA, ZFP82, RER1, TAS2R14, LTV1, BIN2, SLC66A3,
BTAF1, LOC100130357, RGS18, ZNF44, CRY2, RNASE2, RAB14, MAN2A1, TBC1D22B, TAS2R19, MIDN, GNB4, ZNF503-AS1, TEX19, SEC63, SLC29A4P1, RABEP2, GPR50, OMG, PSTPIP1, ZNF655, PIK3R4, SMG1P7, MINK1, TNRC6C,
HCP5, CHST1, RYR3, HERC2P2, PHACTR3, SSR1, TRIM33, DDX46, PDE8B, ZNF441, RPS13, ATXN1, UBA6, AGL, SUGT1P3, TIGD2, RPL6, WDR33, STUM, ENTPD2, KBTBD7, SCN2B, LSM14A, MGC39545, C11orf40,
PPP1R12A, KAT6B, GOLGA8A, G6PC1, PDE10A, EIF2A, AGTR1, WDR45B, RPL10A, LY6G5B, ZNF280C, GFM1, ZSCAN26, ZSCAN32, DACT1, ZNF786, PIKFYVE, GPRIN3, RBM45, PPP1R15B, POGZ, APBA1, GP1BA, ZNF644, PSMD10,
TRIM39, ZXDA, KLHDC10, APAF1, ADGRB3, PRINS, NBPF4, IQCF6, STATH, FAXC, UBE2W, TMEM168, ZNF136, CLDN23, RWDD3, AMOTL2, MCTP1, FAM151B, COX10, HNRNPR, ZNF555, AKT3, CSNK1A1, TMCC3, TMEM92,
MR1, NUDCD3, RALGPS2, BEND6, DEUP1, COQ8A, ZNF227, SIAH1, EIF1AX, FBXO38, RUBCNL, WNT2, TARDBP, SCRT1, SLC30A5, ARHGAP5, TRIM49B, MRPL49, ZNF271P, ZNF184, KLHDC1, PLAC8, ATRNL1, PDPK1, CSNK1G3,
TMBIM4, AKAP10, RC3H2, CD33, SPOP, GPHRB, RBL2, ZNF780A, SHOC2, DNAJB14, TGFBRAP1, CANX, WDSUB1, RANBP10, DCAF12, SMCO4, GDF9, DLL4, ZNF248, BCL10, CCR5, PALM2AKAP2, PLPPR1, KCNAB1, RBM25,
CDH6, NCAPG, PPFIA2, SMIM13, CEP97, HCK, LRATD2, DSEL, HHEX, MIR4453HG, LOC100130938, PLPPR5, PSTK, USP15, ZNF607, ASNSD1, CSAD, ARSK, CCDC146, TASOR2, TTC33, ZMPSTE24, RPS12, HEATR4, ZNF10,
ATAD2B, FRMD6, DMC1, NIBAN3, LGI2, PNISR, FGD6, RPP40, QRICH1, TMEM178A, RPRD1B, ABCG1, LETM1, URGCP, RABGAP1L, BACH2, CLCF1, PODN, STK36, TWF1, ELP3, DDX3X, RANBP9, TMEM170B, MLIP,
EPB42, SORBS2, PEX1, SERPINE1, MBOAT2, SLITRK4, WFDC21P, OR8B3, SLCO1A2, FUT4, GALNT1, CEP78, CLIP1, VSX2, UPF2, ACAD8, MAP3K12, BMPR2, PNMA2, MTDH, PPARG, CARD6, ABRACL, LOC114224, LY6G6D,
RTF1, GDA, PPIL6, SLMAP, ZNF404, SLC26A6, KLHL30, CPEB4, EXOC5, GPATCH8, CEMIP2, ZFP69B, UBXN2B, FBXO36, BNIP3L, LPIN1, LCP1, MIR100HG, LAPTM5, LOC100132261, GNPTAB, CENPT, FAM217B, CNNM2, UBE3A,
SLC71A2, NIPBL, FEM1A, ERP44, BTBD19, SEL1L3, UBAP2L, MBD5, CHCHD7, NAA15, EPB41, TCEA1, CRLF2, FBXO21, NELL2, CDHR3, MRPL40, SLC30A2, SNX4, FGF22, RAB25, ZBTB24, LOC100294391, ENOX2, TLK1,
NORAD, OR10Q1, SEC14L1, RPS6KA3, PTPRB, ZNF727, GOLM2, CYRIA, UBR3, ZNF554, KLHL6, OGFOD1, RPL32P3, RAB11FIP5, TBC1D17, ZNF304, LOC645195, LOC100289230, ASIC3, GPM6A, EPB41L4A-AS1, FAM74A1, CCP110, GFOD1, TOPORS,
CDH2, SEMA3E, ARFGEF3, SULT1B1, CRYBB1, HDAC9, FBN3, FLJ37201, ADAMTS17, TGFBR2, CLTC, PCYOX1L, JPX, ZMYM4, RGS1, PARVB, RWDD2A, ZYG11B, DRC5, SCAPER, AGPS, TMEM59, CAMK4, IKZF4, RAPGEF1,
ECT2L, NR2C2, FASTKD2, C8orf48, EGLN1, VEZT, LDHAL6A, ZC3H6, RANBP17, LRRC25, STARD5, GRIA3, SAFB2, KIAA1191, RAD23B, OR8D4, DPY19L2, RINT1, CCDC71L, IL1RN, CELF5, C1QC, KLHDC2, ZFP1, DYNC1I2,
TAAR2, FHL3, FCGR1BP, ACER2, TMEM109, HSPBAP1, CTXN3, CXCL16, ZNF101, CDH9, SEPTIN14, GNL3, GBP5, ZNF106, TAF1, CAND1, FBXO47, DOCK2, TMEM209, CMTM2, KIAA1586, MAP2K7, HIVEP1, RRN3P1, CCR6,
KIF5A, PHLPP2, MAN2A2, CWF19L2, LRRC74B, OSBPL8, ANKRD13C, FAM228A, RIC1, HCRTR2, CTNND2, LOC100288367, RAB10, CREBRF, DENND4A, SMIM43, RAPGEF6, CCDC62, PPM1M, MPV17L, P2RY11, MIER1, CNTN1, ZNF268, LRRC31,
ZNF594, USP6, LMO3, GUCA2A, TOP1P2, AUH, SACK1B, GPR171, SLC19A2, RPTOR, OR51E1, FCN3, TPST2, GPR173, SIRT6, CR1, PRRG4, TMEM69, DNAJC14, ZNF792, TEX2, DIXDC1, POLK, G3BP2, CTDSPL2,
XPNPEP2, SPTA1, ERLIN1, DNAJB4, ATAD3B, PIWIL4, PRDM12, OR8U9, SMC6, KIF20B, HS3ST5, CCL3, MDGA2, SAMSN1, GCC2, PRM2, BICRAL, CDC5L, ZNF417, ZNF12, YWHAH-AS1, RNF149, ZNF605, VPS13C, C1orf115,
CNTNAP3P2, RAMP3, ARL11, PTPN4, RUFY2, KIR2DL4, JCAD, TRMT10B, CD53, HDGFL3, MYL9, NOX5, NPHS1, PCSK7, CDH5, SNRNP27, FGF12, MYO9A, OR2F1, LGALS8-AS1, ITPK1, AMZ1, KIZ, NRG3, KAZN,
OR2M7, RNF111, TPK1, FKBP5, LOC649294, KIF2A, JAKMIP2, VCF2, C20orf202, DMTF1, ATP6V1B2, LRP1, SOCS6, TSPYL5, PRKCB, NLRP3, ARIH1, ABHD6, ST3GAL1, ACTR10, NACA2, ARHGEF3, MICAL2, PDE8A, CAPN10,
FOLR2, INKA1, ACBD6, CNOT6, SART3, TBL1XR1, THAP6, DHX29, LINC01548, ARID2, CNDP1, GARIN1A, AMZ2P1, PWARSN, MRPS31, BLTP1, KLK7, KRTAP4-4, TPO, ZSCAN25, NREP, DLC1, HAVCR2, ERMARD, PPM1E,
MARCHF3, ATP5MJ, TMEM87A, HP1BP3, TOP1, POMT1, ATP2B3, FOXJ3, ERGIC2, MED17, NT5DC3, ELOF1, SIRT4, LOC646127, EIF2S2, FDXACB1, LOC732272, IFIT5, VSIG4, AHR, CCDC88A, CHST15, BCL7A, MNDA, CHAMP1,
BRWD1, FERMT3, AASDHPPT, ABCF1, HNRNPM, RABL3, SIAH2, HACD2, GSTM3, LOC81691, ZNF418, ZIM2, ZHX1, NYAP2, SLK, MDM2, MAGEA2, SLC22A14, TGFB1, TAGAP, NAMPT, CASP8AP2, WDR27, DNAJC2, LINC01558,
ZNF731P, TMEM38B, ZNF419, UTY, CDC50A, LRRC47, BAG2, PLD1, CARD16, ABITRAM, ENTREP2, LTK, SLC41A3, SPANXA2-OT1, PELO, CSE1L, MIOS, EIF5, CTTNBP2, TLCD4, PCDHA9, CEP170, B3GALT5-AS1, GNAL, KCNF1,
ASPHD2, IL19, EML5, SRGAP3, ZRANB3, C3AR1, RALGAPA1, RHNO1, MGC2889, MAN1A1, ZNF586, MED1, NOTUM, ATG2B, EIF2B3, ACSM1, CSNK1A1P1, OSTF1, ZNF382, CRYBA4, PRSS21, PLD6, GYPB, SENP2, CCDC82,
SIGLEC14, TAOK1, IPO5, ARHGAP1, CAP2, SAMD12, RAP2B, ERCC6L2-AS1, RRP15, EPRS1, ZNF518A, NPAP1, RFX5, LPIN2, DDIT3, C1orf162, ZNF75D, FLJ11292, LOC100240734, SHISA2, RAB3D, AGAP11, ECHDC1, CYTH4, GTF3C4,
NAV2, ADCY2, TEX11, ZNF22, CCNT1, DDX3Y, KLHDC4, BATF2, LMBRD1, LARS1, IFNA1, ZNF331, HBZ, FAM218A, PAQR3, CEP192, WAC, ITIH6, RANBP2, TPTE, LARP4B, POLG2, ZNF322P1, ZFP37, TAF5L,
GPR19, MFSD8, TUBGCP6, ADAM9, C1S, LOC100289026, COL10A1, INTS6, LOC100147773, RPAP3, TOMM7, RASA2, MORC3, PICSAR, RPL35A, NARS2, ZCCHC8, TUBGCP5, NOXO1, MGC45800, ATXN7, SWT1, MAP4K5, MYO1F, EID3,
S1PR4, VPS11, CAMSAP1, WWP2, ANKRD26, LOC100129291, TAF2, ADORA3, FAM168B, HS3ST4, ARMC5, HTR2B, PARG, C2orf69, LMTK2, WFDC11, PPARGC1B, PCM1, LRRC75A, LRIG2, SRSF11, DYRK1B, TMT1B, DDX51, POMZP3,
MGLL, AHRR, ZHX3, ATP10A, THSD7A, CPS1, BMI1, MIDEAS, HRH2, FABP3, KHDRBS3, TTC23L, SATB2, FYTTD1, TAS2R31, PPP1CB, RICTOR, AASDH, GDPGP1, ARB2A, RGS10, PDHA1, WASF3, LRRC9, CLHC1,
PVRIG, CLINT1, SEC14L4, WDR89, PPM1A, NKX2-1, NUS1, PHF3, KIN, HBB, MAML2, NUP42, PLPPR4, FBXO30, HELQ, RASGRP3, OSBPL3, SNX16, SLC9B2, OSBPL11, EML4, CNTNAP5, ARHGEF12, DRC11, DUSP2,
ABCA4, ZNF280A, RPRML, CCNG2, GLI4, TLE4, TBK1, NRSN1, NKAIN1, LRRC58, MYLIP, WDR26, GOLGA6L2, PIRT, MKRN1, MYO16, TMEM108, HBA1, NCKIPSD, XKR4, PTBP2, PEX16, DNAAF2, SIGLEC12, HDHD2,
CMTM8, B3GNT2, GET1, NAA11, SON, LINC00174, ASIP, LGALS12, GAFA1, ST3GAL4, TLR4, ZNF862, CHRNA10, RSPRY1, SNRK, MBNL1, PIGP, STK40, ADPRHL1, LOC100507530, EIF1AD, CCDC28A, SSB, RMI1, SFMBT1,
OR2M1P, BRMS1L, PTK2, LRRC3, PNMT, DPY19L2P2, SCN4B, SLC33A1, HBA2, MICAL3, WDR4, TENM1, IFI16, FER, HMGB4, TMEM171, NEMF, TMEM236, DUSP21, TEX12, DDHD1, KMT5C, JMJD1C, GRIA1, FAM171B,
ZNF616, POP1, FKTN, ZNF333, SLC35A5, GIMAP8, PLCL1, TFCP2, TICAM2, ATMIN, ATP2B4, MITF, KMT5B, SLC25A12, KLHL24, C8G, TPTE2P6, COG3, NRCAM, FRS3, OR2K2, LY6G6E, WASHC5, ITGB3, TOMM20,
CDH18, CDK7, C1QA, TM4SF18, EVI5, MRPL42P5, FREM1, PUM1, NWD1, CTSF, TP53I11, GSE1, CHGA, ZNF718, LOC145783, ZNF711, PMFBP1, NAAA, ESPNL, ZNF654, PBX1, RNF138, CREBZF, SLX4IP, KIF5B,
KCNK12, RIMBP3, OR8H1, LRRC8D, KIR2DL1, PGLYRP1, EPS8L3, PEX11B, SYT1, DCK, CACNG1, SLC30A7, RBMY1A3P, PCMTD2, CSF1R, SYS1, GZF1, RHD, ZNF570, C19orf38, PLCG2, CHSY3, PGLYRP2, HIPK1, ATG12,
ERRFI1, UFL1, KCNJ14, CDC7, PTBP3, SERAC1, USP32, GGCT, MRAP2, TJP3, HERPUD1, KCNMA1, ZNF254, PEX5L, AMH, TUG1, MAP3K13, HSPB9, INTS4P1, ZNF407, DRC2, KATNIP, NAT16, LEO1, FRMD3,
MTR, STRBP, B3GAT1, LINC00242, DMRT2, LINC01521, PDX1, SMU1, EI24, ZNF197, CHD3, GABRB2, ZNF277, APP, GNA14, P4HA1, SERPINB7, GOLT1B, SRGAP2C, KCNMB4, IQCE, CT47A3, CGGBP1, TRANK1, PPP3CA,
ATP2C1, ZFP30, SOCS5, ZMAT1, TM9SF2, ARHGAP30, C5orf15, RNF112, GPR180, CCR1, CSGALNACT1, CDH3, CIMAP1C, MPPED2, ARGLU1, RAB3GAP1, CALML4, PHF20L1, DCST1, MYO5A, DERL1, MAP3K4, PKD2L1, CARD17P, RBM47,
NR4A2, TERF1, ZKSCAN5, MS4A2, CEP162, NT5DC1, RS1, BCL11A, IQCB1, NBPF1, RYR2, ARL17B, TMX3, DEFB130A, SFTPD, SEMA3A
